Cell type: Vascular endothelial cell, Undefined, Esophageal Squamous Cell Carcinoma
Species: Homo sapiens
Database: CellMarker 2.0
Cell Ontology: CL:0000115
Papers: Dissecting the single-cell transcriptome network in patients with esophageal squamous cell carcinoma receiving operative paclitaxel plus platinum chemotherapy. Oncogenesis 2021 (PMID 34697289)
Tissue: Undefined
Condition: Esophageal Squamous Cell Carcinoma

Marker genes (2):
- PLVAP (plasmalemma vesicle associated protein): experiment (PMID 34697289)
- NHERF2 (NHERF family PDZ scaffold protein 2): experiment (PMID 34697289)
